OPTC (Homo sapiens): relations recorded in MSigDB transcription factor motif sets

OPTC has its expression controlled by NR3C1; TAL1; TCF4.